Set: MP_ABNORMAL_VACUOLE_MORPHOLOGY
Species: Mus musculus
Database: MSigDB 2026.2.Mm, Mammalian Phenotype Ontology
Description: any structural anomaly in the closed structures, found only in eukaryotic cells, that are completely surrounded by unit membrane and contain liquid material
Exact source: MP:0020851

Members (64):
Clcn7, Mfsd8, Vps35, Herc2, Coq7, Ctsl, Laptm4b, Hgsnat, Rab10, Sgsh, Ncoa7, Borcs7, Ctsa, Gaa, Glmp, Vps54, Pink1, Kif5b, Cln3, Naglu, Bloc1s2, Litaf, Idua, Acp2, Borcs6,
Atp13a2, Borcs5, Arsa, Rab8a, Neu1, Vac14, Rab29, Atg5, Ap3b1, Cryba1, BC004004, Uvrag, Spg11, Lgmn, Washc4, Smcr8, Man2b1, Atm, Tmem106b, Lyst, Tpcn2, Chchd10, Atp6v0a1, Npc2, Lyset,
Aga, Gusb, Tpp1, Lrrk2, Lamtor1, Sort1, Gnptab, Zfyve26, Hexb, Fuca1, Bloc1s1, Rab7, Plekhm1, Asah1
